# Hairy cell leukemia variant ORPHA:300878

Organism: Homo sapiens
Source: Enrichr library Orphanet Augmented 2021
Set type: genes associated with a disease
Resource: http://www.orphadata.org/

Genes (69):
AC136616, AC141272, AC233755, BLK, BTLA, CD2, CD247, CD3D, CD3E, CD48, CD5, CD79A, CD79B, FCRL3, GPR174, GZMA, GZMH, GZMK, ICOS, IGHA1, IGHA2, IGHD, IGHG1, IGHG2, IGHG3,
IGHG4, IGHGP, IGHJ3, IGHJ4, IGHJ5, IGHM, IGHV4-34, IGKC, IGKJ1, IGKJ2, IGKJ4, IGLC1, IGLC2, IGLC3, IGLC7, IGLJ2, IGLJ3, IGLL5, IL2RG, JCHAIN, KLRB1, LCK, LTB, MS4A1, MZB1,
P2RY10, PRF1, PTPRCAP, SELL, SEPTIN1, SH2D1A, SIRPG, SIT1, SLAMF1, SLAMF6, TIGIT, TNFRSF17, TRAC, TRAT1, TRBC1, TRBC2, TRBV19, UBASH3A, ZAP70
